Organism: Macaca mulatta
Source: Gene Ontology annotations
Aspect: biological process
Evidence codes: IEA electronic annotation

Genes annotated directly (2):
- PTK2 (protein tyrosine kinase 2): involved in, IEA
- PTK2B (protein tyrosine kinase 2 beta): involved in, IEA

GO term: signal complex assembly
The aggregation, arrangement and bonding together of a set of components to form a complex capable of relaying a signal within a cell.
Identifier: GO:0007172
Synonyms: signal complex formation
Parent terms: is a regulation of signal transduction; is a protein-containing complex assembly
